Organism: Homo sapiens
Source: Harmonizome dataset GO Biological Process Annotations 2015
Set type: biological process

Genes (541):
AATF ABL1 ABR ACER2 ACVR1C ADAM8 ADAMTSL4 ADCY10 ADIPOQ ADM ADRB1 AGRN AGT AGTR2 AIFM1 AIFM2 AKAP13 AKR1C3 AKT1 ALDH1A2 ALDH1A3 ALOX12 ANKRD1 ANO6 ANP32B
ANXA1 APAF1 APBB1 APBB2 APC APH1A APH1B APPL1 ARHGAP4 ARHGEF11 ARHGEF12 ARHGEF16 ARHGEF17 ARHGEF18 ARHGEF2 ARHGEF3 ARHGEF6 ARHGEF7 ARHGEF9 ARL6IP5 ASCL1 ATF4 ATG7 ATM ATP5IF1
B4GALT1 BAD BAK1 BARD1 BAX BCAP31 BCL10 BCL2 BCL2L1 BCL2L10 BCL2L11 BCL2L13 BCL6 BCLAF1 BEX3 BID BIK BIN1 BMF BMP2 BMP4 BMP7 BMPR1B BNIP3 BNIP3L
BOK BRMS1 BTG1 BUB1 C1QBP CAMK1D CAMK2A CAMK2B CAPN10 CARD8 CASP1 CASP10 CASP14 CASP2 CASP3 CASP7 CASP8 CASP8AP2 CASP9 CAV1 CCAR2 CCK CCL3 CCL5 CCN1
CCN2 CD248 CD40 CD40LG CDC34 CDC42 CDK4 CDK5 CDK5R1 CDKN1A CDKN1B CDKN2A CFLAR CIDEB CLIP3 CNR1 COA8 COL18A1 COL4A3 CRADD CSRNP3 CTLA4 CTNNA1 CTNNB1 CTNNBL1
CTSC CTSH CXCR2 CYCS CYLD CYP1B1 DAB2IP DAP DAPK1 DAPK3 DAXX DCC DCUN1D3 DDIT3 DDX19A DDX20 DDX3X DEDD2 DFFA DHODH DIABLO DLC1 DNAJA1 DNM1L DNM2
DUSP1 DUSP6 DYNLL1 DYNLL2 E2F1 ECT2 EEF1A2 EEF1E1 EGLN3 EGR1 EI24 EIF2AK3 ENDOG EPHA7 ERCC3 F2R F3 FADD FAF1 FAM162A FAP FAS FASLG FBH1 FBXW7
FGD1 FGD2 FGD3 FGD4 FGFR3 FIS1 FLCN FNDC1 FNIP1 FOSL1 FOXL2 FOXO1 FOXO3 FRZB G0S2 GADD45A GADD45B GADD45G GAL GPER1 GPLD1 GRIK2 GRIK5 GRIN1 GRIN2A
GSDME GSK3A GSK3B GSN GZMA GZMB HCAR2 HDAC6 HIP1 HMGA2 HMGB1 HMGCR HOXA13 HOXA5 HRG HRK HSPD1 HSPE1 HTRA2 HYAL2 ID3 IDO1 IFI27 IFIT2 IFNB1
IFNG IFT57 IGF2R IGFBP3 IL10 IL12A IL12B IL19 IL20RA IL24 IL6 INCA1 ING2 ING3 ING4 ING5 INHBA INHBB IP6K2 IRF5 ITGA1 ITGA6 ITGB1 ITGB3BP ITM2C
ITSN1 JAK2 JAK3 JMY JUN KALRN KCNMA1 KLF11 KNG1 LCK LGALS16 LILRB1 LPAR1 LRP6 LRRK2 LTA LTBR LTK LYN MAGED1 MAL MAP2K4 MAP2K6 MAP2K7 MAP3K10
MAP3K11 MAP3K20 MAP3K5 MAP3K9 MAPK8 MAPK9 MARK4 MCF2 MCF2L MCL1 MEF2C MELK MEN1 MFF MLLT11 MMP9 MNDA MOAP1 MSX1 MSX2 MTCH1 MUL1 MUSK MYBBP1A MYC
NACC2 NCF2 NCK1 NCOA1 NCSTN NDUFA13 NET1 NEURL1 NEUROD1 NF1 NFATC4 NFKBID NGEF NGF NGFR NHERF1 NKX3-1 NLRC4 NLRP1 NLRP12 NLRP2 NLRP3 NMT1 NOD1 NODAL
NOTCH1 NOTCH2 NOX1 NOX4 NQO1 NR3C1 NR4A3 NSMAF NTRK1 NUPR1 OBSCN OSGIN1 OSM P2RX1 P2RX7 PAK2 PAK3 PAWR PCSK9 PDCD1 PDCD2 PDCD5 PDCD6 PDCD7 PDIA3
PEA15 PHLDA1 PHLDA3 PIAS4 PIDD1 PINK1 PLA2G6 PLAGL2 PLAUR PLEKHF1 PLEKHG2 PLEKHG5 PMAIP1 PML PNMA1 PNMA2 PNMA3 PNMA5 POU4F1 PPARG PPID PPIF PPM1F PPP1CA PPP2R1A
PPP2R1B PPP3CC PPP3R1 PRELID1 PRKCD PRKCI PRKDC PRKN PRKRA PRMT2 PSEN1 PSEN2 PSENEN PTEN PTGIS PTGS2 PTPA PTRH2 PXT1 PYCARD RAC1 RACK1 RAD9A RAPGEF2 RAPSN
RARB RARG RASGRF2 RASSF6 RBCK1 RBM5 REST RET RGCC RHOB RIPK1 RIPK2 RIPK3 RNPS1 ROBO1 RPS27A RPS27L RPS3 RPS6 RPS6KA2 RUNX3 S100A8 S100A9 S100B SAP18
SAV1 SCIN SCRIB SENP1 SEPTIN4 SERINC3 SFN SFPQ SFRP1 SFRP2 SFRP4 SHQ1 SIAH1 SIGLEC1 SIRT1 SIRT2 SKIL SLIT2 SMAD3 SMPD1 SNCA SOD1 SOS1 SOS2 SOX4
SOX7 SPDEF SPOP SQSTM1 SRC SRPK2 SRPX STEAP3 STK17A STK17B STK3 STK4 SUDS3 SYCE3 TCF7L2 TFAP2A TFAP2B TFAP4 TFDP1 TFPT TGFB1 TGFB2 TGFB3 TGFBR1 TGM2
THBS1 TIAM1 TIAM2 TIGAR TLE5 TLR3 TNF TNFRSF10A TNFRSF10B TNFRSF12A TNFRSF1A TNFRSF8 TNFSF10 TNFSF15 TOP2A TP53 TP53INP1 TP63 TP73 TPD52L1 TRADD TRAF2 TRAF6 TRAF7 TRIM35
TRIM39 TRIO TRPS1 TSC22D1 TSPO TXNIP UACA UBA52 UBB UBC UBD UBE2M UNC5A UNC5B UNC5C UTP11 VAV1 VAV2 VAV3 VCP VDR WNT10B WNT11 WNT3A WNT5A
WWOX XDH YWHAB YWHAE YWHAG YWHAH YWHAQ YWHAZ ZBTB16 ZC3H8 ZMAT3 ZNF205 ZNF268 ZNF346 ZNF622 ZSWIM2

Gene list: positive regulation of programmed cell death
Any process that activates or increases the frequency, rate or extent of programmed cell death, cell death resulting from activation of endogenous cellular processes. (Gene Ontology, GO_0043068)
Link: http://amigo.geneontology.org/amigo/term/GO:0043068
